Transcription factor: LBX1 (ladybird homeobox 1)
Species: Homo sapiens
Database: ChEA3, GTEx co-expression library
Content: the 300 genes whose expression follows the factor's most closely across GTEx samples

Co-expressed genes (300):
JSRP1, FHL3, STAC3, CACNG6, RYR1, RAPSN, DUSP13B, TMOD4, MAPK12, RAD23A, FEM1A, MYOZ1, ANKRD23, POPDC3, TRIM72, PYGM, TMEM38A, KLHL41, TRDN, HJV, ENO3, KCNJ11, CKM, RPUSD4, PROB1,
LINC01372, ART1, CHRNB1, KCNA7, RNF123, DCAF6, USP13, ASB12, ANKRD39, ASB8, CACNG1, OPTN, MAFA, DUSP29, JPH1, CAND2, SIX4, SMTNL2, IDI2, BIN1, PRECSIT, TNNI2, UTP11, PGM1, SYPL2,
TNNC2, CHRNA10, ADSL, CASQ1, P2RX6, CACNA1S, MYBPC1, ASB16, TRIM54, PHKG1, TAF12-DT, OBSCN, LMOD3, AMPD1, RTN2, MYPN, LINGO4, MYL1, ASB2, NT5C1A, TNNT1, MRLN, KLHL40, PRKCQ, CUTC,
LRRC30, TTN, PGPEP1L, SH3BGR, UCP3, SCN4A, TXLNB, MYL11, SIX1, CAV3, MYBPC2, ITIH6, YIPF7, RASA4B, MYOT, UBR3, TMEM233, CAPN3, BTBD1, TNNT3, KEAP1, CAP2, MACROD1, KPNA3, PHTF2,
ZYG11B, PHKA1, PRKAG3, CUL5, SLN, CCDC43, LRRC2, PFKM, COQ8A, SMTNL1, RPL3L, RGS9BP, UBE2D4, C10orf71, EGLN1, UBAC1, TNNI1, PPP1R27, ECPAS, CACNB1, MYF6, CLTCL1, MYO18A, KLHL34, AIMP2,
CMYA5, BEST3, ATP2A1, FXR1, KPNA1, RAB12, CAVIN4, ENDOG, POPDC1-AS1, TPM3, ASB10, ADSS1, PLCD4, HEXIM2, PRSS56, SLC29A2, SPTB, IP6K3, EYA4, USO1, ASB5, CDNF, CYB5R1, DUSP26, LRRC20,
LINC01563, MYO18B, KPNA4, DNASE1L1, TMEM11, TRIM52-AS1, KLHL30, MTLN, MNAT1, CUL4A, RAI1-AS1, MYF5, STK25, MYADML2, PCNT, PCBD2, MYLK2, UBE2G1, CLCN1, ATP1B4, ACTA1, RPP25L, NRAP, PTGES3L, PYGO1,
HYAL4, KLHL38, PITX3, RASA4, CCDC28B, PDCD2L, CFAP61, MSS51, SNORA31B, C19orf47, CIROZ, LRRC47, NEB, SLC36A2, KBTBD12, ALPK3, APOBEC2, PRKAR2A, MYOD1, PACSIN3, VGLL2, BRF2, HIF1AN, CTDNEP1, LINC01996,
GNPAT, ATP2A1-AS1, LRRC38, C22orf39, NIPSNAP2, TEAD4, LINC02308, MYOZ3, EMC6, KLHL33, USP38, PPDPFL, SCHIP1, E2F6, RPP14, FTCDNL1, MRPL14, ILRUN, PDLIM3, ACVR2B-AS1, SLC8A3, ANO5, NFE2L1, PHKB, TBX1,
ART3, RNFT1-DT, DDIT4L, NEU3, CLIP1, LINC02541, FKBP3, NAA30, UBE3A, YBX3, SAMM50, ABLIM2, RWDD2B, PSMC1, MIR1-1HG, OSBPL11, RBM24, PSMD3, CACNA2D1, ASB14, C15orf61, GMPR, TRPT1, BCL2L13, WWP1,
TMEM38B, FBP2, PLAA, SEMA6C, PAX7, SGCA, PSMD7, PITX2, AGL, XIRP2, PKIA, CHRND, TCEA3, SRPK3, USF3, PPP1R3A, FZD9, UBFD1, EPM2A, SNORD116-12, SYNC, CHAF1B, DEPTOR, SAR1B, NAA50,
EIF2B3, TRIM63, GYS1, HOXC10, TBX15, ADRM1, PLPP7, SCN1B, MEMO1, KANSL2, GRSF1, SOX9-AS1, PDE4DIP, VHRT, COPS3, TMEM143, MAMSTR, SMIM2-IT1, TMEM201, MRPS18A, KCMF1, CA3, ZC3HC1, TOB1-AS1, PREP
